LHX8 (LIM homeobox 8)
Homo sapiens, ChEA3 tissue library, urinary

Content: genes co-expressed with the factor in samples of this tissue

Co-expressed genes (300):
CDC25A, RFC5, MCM2, NUP205, HEY1, RFC2, AGK, DHFR, GLO1, PARP1, DEAF1, POU4F1, SLC6A15, TRAP1, NPAS1, MTHFD1, RACK1, RNF40, NKRF, HOXD13, MCM6, YARS1, NEUROG2, BORA, RADX,
RAC3, CDC45, GOLGA8VP, EXO1, SSRP1, DIS3, ZNF689, CCT4, PCGF6, RPA2, RRM1, NKX2-5, VPS33A, CDC7, RPS4X, MRPL37, TEX36, NUP133, C1QBP, SERBP1, NOP14, PLS3, GBX1, MZT1, NKX3-2,
SCML2, CCT7, IARS1, DTL, DEPDC1, RCC1, SLAIN1, ABCF2, POLA2, ZNF768, NCAPD3, DLX4, CUL1, FEN1, SNCB, CRYGD, RP11-251G23.2, TAF4B, EEF2, SFXN1, DPYSL5, CILP2, PRIM1, EPRS1, DLAT,
PPA1, CDC6, GATA4, KATNA1, ORC1, WDR3, DNAAF3, PRC1, GNL2, TARS1, PAICS, USP39, USP1, ALX4, MCM4, DCLRE1A, PRMT5, LBX1, RBBP7, DIRAS1, CTPS1, EN2, MCM3, RPRD1A, NT5C3B,
RNF138, RPS2, CDX2, MAD2L1, TIPIN, PITX3, EIF3I, BIRC5, LIN9, XRCC6, LBR, DARS2, PPP1R8, MCM10, TAF5, CKAP2, CDC23, RIMS4, CCT3, TMEM106C, NT5C1A, COPS3, GINS2, OBI1, LHX2,
WNT3A, EEF1G, NCAPG, SHMT2, POLE3, EFTUD2, CENPU, ATF4, NCAPG2, RPL36A, SYT3, AMOT, TCOF1, TCP1, NEIL3, PUSL1, SNRNP40, INTS13, NVL, ITPRIPL1, NKX2-8, DRG1, POLR1B, GLA, TARS2,
MCMBP, PHGDH, GMNN, ARHGDIG, HSF2, TIMELESS, CHAF1A, SPINK2, NDC1, TXLNG, HBS1L, RNASEH2A, RP11-423H2.1, GINS3, ZWINT, HPRT1, EIF3D, CDCA7, AHRR, DCTPP1, PMPCA, MCM7, UBE2O, TCF24, GEMIN4,
CDT1, BLM, ALKAL1, PPAT, NCAPH, WNT10B, CPOX, MPP2, NUP62CL, SMOC1, DDX20, GEMIN5, NME1, BRSK2, SAAL1, TTC4, INTS7, C18ORF21, PCMT1, UTP14A, PRAME, EBF3, NUP160, RAD54L, NEMP1,
RAN, TFAM, MRPL3, RAET1K, CCDC140, EIF3B, DLX1, NHP2, ABCE1, IARS2, FANCI, TMEM74, BARHL2, ERCC6L, MID1, MTHFD2, CSTF2, HIRIP3, PNMA2, POLA1, SKP2, TGDS, TSR1, KATNB1, DNAJA3,
RIOK1, PPP5C, MAGT1, SYNGR4, HAND1, FKBPL, CKB, INTS14, IMPDH2, RUVBL2, RASGEF1C, LARS2, PYCR1, PDXP, SNRPA1, TRIP13, SF3A3, VAX2, RPL7P50, PPIH, ACLY, RP11-345F18.1, KCNQ2, SNRPB, FAM216A,
NPM1, HMMR, MORF4L2, POLR2B, PAX3, PA2G4, ART5, CCNA2, NABP2, FARSA, TTK, ALDH18A1, CHD1L, IFT56, RANBP1, SENP3, RPL4, RANP1, C1QL4, MLST8, DCLRE1B, ZNF887P, MPI, CENPQ, KIF11,
SAE1, MTA2, NAA10, AK2, GRK6, DDX21, STIP1, MRM2, ELP1, HLTF, TRIM9, APRT, NOLC1, HDHD5, SLC35F1, ENO1, PDCD2, WDR77, GNAZ, LARS1, RDM1, POLR3A, BBS7, NCAPD2, CDC25C
